Organism: Homo sapiens
Source: Enrichr library Cancer Cell Line Encyclopedia
Set type: genes highly expressed in a cancer cell line relative to other lines
Resource: https://portals.broadinstitute.org/ccle/home

Genes (130):
ABCC13, ACHE, ADAMTS19, ADCY5, AK7, AKT1, AP1G1, APPBP2, ATP1A1-AS1, BCAS2, BCAS3, BMP7, BRINP2, BRIP1, CALML5, CCDC170, CCDC63, CCDC78, CCDC83, CDYL2, CHD6, CLTC, CMYA5, CRABP1, CSDE1,
CSTF1, CTNND2, CYB561D1, DBNDD1, DCLRE1B, DOK7, DRC4, DSCAM, DSCAM-AS1, DYNLRB2, EGR3, ELAPOR1, ELP2, EMCN, EPB41L5, ESR1, FBP1, FGF4, FLJ45983, FLVCR2, GABBR2, GATA3, GFRA1, GNA14, GREB1,
GUCY1A2, GUCY1B2, H3C8, HEATR6, HIPK1, IGSF3, INTS2, ITGB6, KCNJ3, KCNK15, KCNK2, KNDC1, LCA5L, LINC00052, LMTK3, LOC100128511, LOC100506251, LOC100506659, LOC100506847, LOC100652954, LOC100652972, LOC643355, LOC645722, LYPD3, MED13,
MID2, MREG, N4BP3, NCOA3, NELFCD, NMD3, NRAS, NUP210L, PABPC1L2B, PARD6B, PCDHB3, PFDN4, PLEKHH2, PPM1D, PPP1R3D, PPP4R1L, PRDM6, PRMT6, PRRT3, PSMD6, PSMG3-AS1, RAD51C, RAP2C, RET, RGS22,
RMND5B, RNFT1, RPS6KB1, RTF2, SCUBE2, SERHL2, SF3B3, SGCG, SIDT1, SIKE1, SLC39A6, SLC7A2, SMARCD2, SMG8, SPDEF, SPICE1, SPTSSB, SYT12, TFF1, THOC7, TRIM33, TRIM37, TRIM45, TUBD1, USP32,
USP8, VANGL1, WWOX, ZBTB42, ZNF778

Set: KPL1 BREAST
